Organism: Mus musculus
Source: Gene Ontology annotations
Aspect: biological process
Evidence codes: IDA direct assay; IEA electronic annotation; ISO sequence orthology; ISS sequence or structural similarity

Genes annotated directly (7):
- Arpc5 (actin related protein 2/3 complex, subunit 5): involved in, ISO
- Atn1 (atrophin 1): involved in, IDA PMID:19131340
- Dlg5 (discs large MAGUK scaffold protein 5): involved in, ISS; IEA; ISO
- Dst (dystonin): involved in, ISO
- Gsk3b (glycogen synthase kinase 3 beta): involved in, ISO
- Nckap1l (NCK associated protein 1 like): involved in, ISS; IEA; ISO
- Pdlim1 (PDZ and LIM domain 1 (elfin)): involved in, ISO; IEA

Further genes annotated to more specific terms (7):
- Crb2 (crumbs family member 2)
- Lhx2 (LIM homeobox protein 2)
- Llgl1
- Nherf1 (NHERF family PDZ scaffold protein 1)
- Pdcd6ip (programmed cell death 6 interacting protein)
- Wdr1 (WD repeat domain 1)
- Wnt11 (WNT family member 11)

GO term: maintenance of cell polarity
The maintenance of established anisotropic intracellular organization or cell growth patterns.
Identifier: GO:0030011
Parent terms: is a establishment or maintenance of cell polarity
Child terms with annotated genes: maintenance of apical/basal cell polarity (7)
